# histiocytosis-lymphadenopathy plus syndrome

Organism: Danio rerio
Source: Alliance of Genome Resources disease annotations
Evidence codes: IEA electronic annotation

A syndrome characterized by histiocytosis, hyperpigmentation, hypertrichosis, hepatosplenomegaly, heart anomalies, hearing loss, hypogonadism, and reduced height that has material basis in homozygous or compound heterozygous mutation in SLC29A3 on 10q22.1. This syndrome comprises features from 4 histiocytic disorders that were previously considered distinct: Faisalabad histiocytosis, sinus histiocytosis with massive lymphadenopathy, H syndrome, and pigmented hypertrichosis with insulin-dependent diabetes mellitus syndrome.

Associated genes (1):
- slc29a3 (solute carrier family 29 member 3): implicated via orthology, IEA based on SLC29A3 (Hsa)

Identifier: DOID:0111278
Synonyms: Asrar Facharzt Haque Syndrome; Faisalabad histiocytosis; familial Rosai-Dorfman disease; histiocytosis and lymphadenopathy with or without cutaneous, cardiac, and/or endocrine features, joint contractures, and/or deafness; Histiocytosis with Joint Contractures and Sensorineural Deafness; HJCD
Parent terms: is a autosomal recessive disease; is a sensorineural hearing loss; is a syndrome; is a Sinus Histiocytosis; is a Contracture; is a Hoarseness
